Organism: Macaca mulatta
Source: Gene Ontology annotations
Aspect: biological process
Evidence codes: IEA electronic annotation

Genes annotated directly (2):
- ERBB4 (erb-b2 receptor tyrosine kinase 4): involved in, IEA
- ID2 (inhibitor of DNA binding 2): involved in, IEA

Further genes annotated to more specific terms (1):
FOXB1

GO term: mammary gland alveolus development
The progression of the mammary gland alveolus over time, from its formation to its mature state. The mammary gland alveolus is a sac-like structure that is found in the mature gland.
Identifier: GO:0060749
Parent terms: is a animal gross anatomical part developmental process; part of mammary gland lobule development
Child terms with annotated genes: epithelial cell differentiation involved in mammary gland alveolus development (2)
